Relations of Homo sapiens PDAP1 in MSigDB transcription factor motif sets, through Pathway Commons

PDAP1 has its expression controlled by ATF4; CDX2; CEBPA; CEBPB; CEBPD; CREB1; EBF2; ELK1; ETS1; ETS2; HLF; JUN; MYB; MYOD1; NFE2L1; NR3C1; REPIN1.